microRNA set: mir-458
Species: Gallus gallus
Database: miEAA, miRBase Family precursor

microRNAs (2):
gga-mir-458a, gga-mir-458b
